aplasia/hypoplasia involving the skeleton
Homo sapiens, Harmonizome dataset HPO Gene-Disease Associations

Absence (due to failure to form) or underdevelopment of one or more components of the skeleton. (Human Phenotype Ontology, HP_0009115)

Link: http://compbio.charite.de/hpoweb/showterm?id=HP:0009115
Set type: phenotype
Association: gene-phenotype associations by mapping disease genes to disease phenotypes
Measurement: association by data aggregation

Genes (602):
A2ML1, ABCA12, ABCC9, ABCD3, ABCD4, ACAN, ACP5, ACTB, ACTG1, ACTG2, ACVR1, ADAMTS10, ADAMTS2, ADAMTSL2, ADNP, AGA, AGPS, AHDC1, ALG1, ALOX12B, ALPL, ALX3, AMER1, ANK1, ANKRD11,
ANTXR1, ANTXR2, ARHGAP31, ARID1A, ARID1B, ARL6, ARSB, ARSL, ARVCF, ARX, ASNS, ASXL1, ATP7A, ATR, ATRIP, ATRX, AXIN2, B2M, B3GALT6, B3GAT3, B3GLCT, B4GALT7, B9D1, B9D2, BANF1,
BAZ1B, BBS1, BBS10, BBS12, BBS2, BBS4, BBS5, BBS7, BBS9, BCOR, BCR, BDNF, BHLHA9, BLM, BMP2, BMP4, BMPER, BMPR1B, BPNT2, BRAF, BRCA2, BRIP1, BTRC, BUB1, BUB1B,
BUB3, C12orf57, CANT1, CASK, CC2D2A, CCBE1, CCDC22, CCDC8, CCNQ, CD96, CDC6, CDKL5, CDKN1C, CDT1, CEP152, CEP290, CEP57, CHD7, CHL1, CHN1, CHRNA1, CHRND, CHRNE, CHRNG, CHST14,
CHST3, CHSY1, CHUK, CILK1, CLCF1, CLCN7, CLIP2, CNTN4, COG1, COL10A1, COL11A1, COL11A2, COL1A1, COL1A2, COL2A1, COL3A1, COL9A1, COL9A2, COL9A3, COMP, COMT, COX7B, CPAP, CRBN, CREBBP,
CRKL, CRLF1, CRTAP, CTC1, CTDP1, CTNND2, CTSK, CUL4B, CUL7, CYP1B1, D2HGDH, DCHS1, DDR2, DHCR24, DHCR7, DHODH, DIS3L2, DLX3, DLX5, DNA2, DNAI1, DNMT3B, DOCK6, DOK7, DOLK,
DPAGT1, DPM1, DPM2, DYM, DYNC1H1, DYNC2H1, DYNC2I1, DYNC2I2, EBP, ECEL1, EDA, EDA2R, EDARADD, EDN1, EFEMP2, EFNB1, EFTUD2, EIF2AK3, EIF4A3, ELN, EMG1, EOGT, EP300, EPG5, ERBB3,
ERCC1, ERCC2, ERCC4, ERCC5, ERCC6, ESCO2, EVC, EVC2, EXT1, EXT2, EYA1, EZH2, FAM111A, FAM20C, FANCA, FANCB, FANCC, FANCD2, FANCE, FANCF, FANCG, FANCI, FANCL, FANCM, FAT4,
FBN1, FBN2, FBXL4, FBXW4, FGD1, FGF10, FGF20, FGF3, FGFR1, FGFR2, FGFR3, FIG4, FKBP10, FLII, FLNA, FLNB, FLVCR2, FMR1, FNBP4, FOXC1, FOXE1, FOXG1, FRAS1, FREM2, FUCA1,
FUZ, GABRD, GALNS, GATA1, GBA1, GDF5, GGCX, GHR, GJA1, GLB1, GLE1, GLI2, GLI3, GLUL, GNAI3, GNAS, GNAS-AS1, GNPAT, GNPTAB, GP1BB, GPC3, GPC4, GPC6, GPX4, GRIP1,
GSC, GTF2I, GTF2IRD1, GUSB, H19, HBA1, HBA2, HCCS, HDAC4, HDAC6, HDAC8, HDAC9, HESX1, HHAT, HIRA, HMGA2, HOXA13, HOXB1, HOXD13, HPGD, HRAS, HSD17B4, HSPG2, HYLS1, IDH1,
IDH2, IDUA, IFT122, IFT140, IFT172, IFT27, IFT43, IFT80, IGBP1, IGF1, IHH, IKBKG, IL11RA, INPPL1, IRF6, IRX5, ITGA8, JAG1, KAT6B, KCNAB2, KCNJ2, KCNJ8, KDM5C, KDM6A, KIF22,
KIF7, KIFBP, KLHL41, KMT2A, KMT2D, KRAS, LBR, LEMD3, LETM1, LIFR, LIG4, LIMK1, LMBR1, LMNA, LMX1B, LRP4, LRP5, LTBP2, LTBP3, LTBP4, LZTFL1, MAFB, MAGEL2, MAPK1, MASP1,
MATN3, MBD5, MECP2, MED12, MEGF8, MGP, MIPOL1, MIR17HG, MKKS, MKS1, MMP13, MMP2, MMP9, MNX1, MPST, MSX1, MSX2, MYCN, MYH3, MYH8, NAA10, NALCN, NBAS, NBN, NDN,
NECTIN1, NEK1, NELFA, NFIX, NGLY1, NHEJ1, NIPBL, NKX3-2, NOG, NOTCH1, NOTCH2, NPR2, NRAS, NSD1, NSD2, NSDHL, NSUN2, NTNG1, OBSL1, OCLN, OCRL, OFD1, ORC1, ORC4, ORC6,
OTX2, P3H1, PALB2, PAPSS2, PAX1, PAX3, PAX6, PAX9, PCNT, PCYT1A, PDE4D, PEPD, PEX1, PEX10, PEX11B, PEX12, PEX13, PEX14, PEX16, PEX19, PEX2, PEX26, PEX3, PEX5, PEX6,
PEX7, PGM1, PHF6, PHGDH, PHYH, PIEZO2, PIGA, PIGL, PIGN, PIGT, PIGV, PIK3R1, PITX1, PITX2, PKHD1, PLA2G6, PLCB4, POC1A, POLD1, POLR1C, POLR1D, POMGNT1, PORCN, PQBP1, PRDM16,
PREPL, PRKAR1A, PRRX1, PSAT1, PTCH1, PTCH2, PTDSS1, PTEN, PTF1A, PTH1R, PTHLH, PTPN11, PUF60, PUS1, RAB18, RAB23, RAB33B, RAB3GAP1, RAB3GAP2, RAB40AL, RAD21, RAD51C, RAF1, RAI1, RAPSN,
RARB, RB1, RBBP8, RBM10, RBM8A, RBPJ, RECQL4, RET, RFC2, RIPK4, RIT1, RMRP, RNU4ATAC, ROR2, RPGRIP1, RPGRIP1L, RPL26, RPL5, RPS19, RPS6KA3, RUNX2, SALL1, SALL4, SATB2, SC5D,
SCARF2, SCN4A, SEM1, SEMA3E, SEMA5A, SERPINH1, SETBP1, SETD5, SF3B4, SH2B1, SH3PXD2B, SHH, SHOX, SIL1, SIM1, SIX1, SIX5, SIX6, SKI, SLC12A6, SLC25A19, SLC26A2, SLC2A10, SLC35A3, SLC35D1,
SLC39A13, SLC3A1, SLCO2A1, SLCO5A1, SLX4, SMAD4, SMARCA2, SMARCA4, SMARCB1, SMARCE1, SMC1A, SMC3, SMOC1, SNIP1, SNRPN, SOS1, SOX11, SOX2, SOX9, SP7, SPART, SPEG, SPRED1, STAC3, STAMBP,
STRA6, STX16, SUFU, SULF1, SUMF1, TBC1D20, TBC1D24, TBCE, TBL2, TBX1, TBX15, TBX2, TBX22, TBX3, TBX4, TBX5, TCOF1, TCTN2, TCTN3, TFAP2A, TGFA, TGFB1, TGFB2, TGFBR1, TGFBR2,
TMCO1, TMEM216, TMEM231, TMEM67, TMEM70, TNNI2, TNNT3, TP63, TPM2, TRAPPC2, TRIM32, TRIM37, TRIP11, TRPS1, TRPV4, TTC21B, TTC8, TWIST1, UBA1, UBB, UBE2A, UBE3A, UBE3B, UFD1, UPF3B,
VANGL1, VPS13B, VPS33B, WASHC5, WDPCP, WDR19, WDR35, WDR81, WNT10A, WNT10B, WNT3, WNT5A, WNT7A, WRN, WT1, XYLT1, YARS2, ZBTB16, ZBTB18, ZBTB20, ZBTB24, ZC4H2, ZDHHC15, ZDHHC9, ZIC3,
ZMPSTE24, ZNF335
